Phenotype: FYPO:0010093
Species: Schizosaccharomyces pombe
Database: PomBase single-locus phenotype annotations
Identifier: FYPO:0010093

Genes whose perturbation gives this phenotype (2):
- win1 (MAP kinase kinase kinase Win1): win1delta (deletion, cell growth assay) PMID:42030144
- uge1 (UDP-glucose 4-epimerase Uge1): uge1delta (deletion, cell growth assay) PMID:42030144
